Organism: Sus scrofa
Source: Gene Ontology annotations
Aspect: biological process
Evidence codes: IBA biological aspect of ancestor; IDA direct assay; IEA electronic annotation; ISS sequence or structural similarity

Genes annotated directly (4):
- ASB9 (ankyrin repeat and SOCS box containing 9): involved in, IBA
- FOXO1 (forkhead box O1): involved in, ISS; IEA
- VIP (vasoactive intestinal peptide): involved in, IDA PMID:9603988; IEA
- ASB13 (ankyrin repeat and SOCS box containing 13): involved in, IBA

Genes annotated directly: involved in, IEA (28):
- AMER1 (APC membrane recruitment protein 1)
- ATP5IF1 (ATP synthase inhibitory factor subunit 1)
- AXIN1 (axin 1)
- C4BPB (complement component 4 binding protein beta)
- DAB2IP (DAB2 interacting protein)
- DCAF1 (DDB1 and CUL4 associated factor 1)
- DDRGK1 (DDRGK domain containing 1)
- DTL (denticleless E3 ubiquitin protein ligase homolog)
- EZR (ezrin)
- HSPA5 (heat shock protein family A (Hsp70) member 5)
- MYLIP (myosin regulatory light chain interacting protein)
- NKD1 (NKD inhibitor of WNT signaling pathway 1)
- OAZ1 (ornithine decarboxylase antizyme 1)
- OAZ2 (ornithine decarboxylase antizyme 2)
- OAZ3 (ornithine decarboxylase antizyme 3)
- RBX1 (ring-box 1)
- RILP (Rab interacting lysosomal protein)
- RNF41 (ring finger protein 41)
- SGSM3 (small G protein signaling modulator 3)
- SNF8 (SNF8 subunit of ESCRT-II)
- SOX17 (SRY-box transcription factor 17)
- STX5 (syntaxin 5)
- TNF (tumor necrosis factor)
- TNFAIP3 (TNF alpha induced protein 3)
- UFL1 (UFM1 specific ligase 1)
- VCP (valosin containing protein)
- VPS28 (VPS28 subunit of ESCRT-I)
- VPS35 (VPS35 retromer complex component)

Further genes annotated to more specific terms (89):
ADAM8, ADRA2A, APOE, ATXN3, AXIN2, BAG2, BAG6, BCAP29, BCAP31, CBFA2T3, CCDC22, CCDC6, CD81, CDC20, CDC20B, CDK1, CLU, COP1, CSNK1D, CSNK1E, DAB2, DDA1, DET1, DVL1, ECSCR,
EGF, FBXW7, FBXW8, GSK3A, HAMP, HERPUD1, HSPA1A, HSPA1B, IFNG, KCNE2, L3MBTL3, LAPTM5, LIMK2, LRP2, LRRK2, MARCHF2, MDM2, MTOR, NEURL3, NKD2, NOP53, NRDC, NUB1, NUPR1, OSBPL7,
PABIR1, PABIR2, PACSIN3, PAQR3, PCSK9, PIAS1, PLK1, PLK3, PRICKLE1, PSEN1, PSMD10, PTK2B, RACK1, RAD23A, RNF139, RNF180, RNFT1, RNFT2, SH3RF2, SIRT2, SIRT6, SNX33, SNX9, SOCS4, SOCS5,
STUB1, TF, TMEM259, TMTC3, TMX1, TNFRSF1B, TRAF7, TREM2, TRIB1, TRIB2, UBQLN1, UBQLN2, USP13, USP5

GO term: positive regulation of protein catabolic process
Any process that activates or increases the frequency, rate or extent of the chemical reactions and pathways resulting in the breakdown of a protein by the destruction of the native, active configuration, with or without the hydrolysis of peptide bonds.
Identifier: GO:0045732
Synonyms: positive regulation of cellular protein breakdown; positive regulation of cellular protein catabolic process; positive regulation of cellular protein catabolism; positive regulation of cellular protein degradation; positive regulation of protein breakdown; positive regulation of protein catabolism
Parent terms: is a positive regulation of catabolic process; is a regulation of protein catabolic process; is a positive regulation of protein metabolic process
Regulates: positively regulates protein catabolic process
Child terms with annotated genes: positive regulation of low-density lipoprotein particle receptor catabolic process (2); positive regulation of membrane protein ectodomain proteolysis (10); positive regulation of proteasomal protein catabolic process (72); positive regulation of protein catabolic process in the vacuole (4); positive regulation of chaperone-mediated autophagy (1); positive regulation of ubiquitin-dependent protein catabolic process (63)
